# Aicardi-Goutieres syndrome 3

Organism: Homo sapiens
Source: GenCC gene-disease validity submissions

Genes (1):
- RNASEH2C (ribonuclease H2 subunit C): strong (autosomal recessive, Labcorp Genetics (formerly Invitae)) PMID:16845400 PMID:17846997; definitive (autosomal recessive, G2P) PMID:16845400; strong (autosomal recessive, PanelApp Australia) PMID:23322642 PMID:24183309

Identifier: MONDO:0012471
